# rheumatoid arthritis

Organism: Homo sapiens
Source: GenCC gene-disease validity submissions

Genes (1):
- PTPN22 (protein tyrosine phosphatase non-receptor type 22): limited (unknown, Laboratory for Molecular Medicine)

Identifier: MONDO:0008383
